# Subiculum, ventral part, pyramidal layer

Organism: Mus musculus (genes given as human orthologs)
Source: Harmonizome dataset Allen Brain Atlas Adult Mouse Brain Tissue Gene Expression Profiles
Set type: tissue
Association: gene-tissue associations by differential expression of gene across tissues
Measurement: gene expression by in situ hybridization

High expression (380):
PARM1 DIO3 TSPAN13 COBLL1 GRP EGLN3 GPR161 CCN3 SLC8A1 CHRD PDE11A MAPK8 AGBL4 STKLD1 MMP16 PCSK5 STK38 ENTREP2 CTSG GINS3 SLC9A2 MAPK7 ANKEF1 XPOT AFG3L2
MDP1 TXNDC15 MYADM PTGES3L NOTUM GMPR2 PGAM5 IRX6 SERTM1 TRPC4 HSH2D PODN UIMC1 ROGDI BMAL2 MED24 GPKOW OCRL MYCT1 LACC1 TRPV6 ZNF648 NDEL1 ASH1L GMPPB
DDX54 PRPF39 FIBCD1 MAPK14 WARS2 JAZF1 RSPO2 TMEM247 NPPC FBF1 TCEAL5 CPT1C FEM1A SAMD7 STOM SLC10A7 DR1 SSBP2 NPR3 CPE POLA2 TNNT3 DEPDC1B DPCD IFT22
L3MBTL3 FOXN2 A1CF TRPM8 AASDH ORC2 FAM149B1 KNSTRN NCBP1 GALNT9 UBXN2B SLC9A4 CCDC148 ZXDC THRA FETUB FEZF2 RPL22 HNRNPK GLIS1 ALOX12B PLPBP SOCS2 BNIP1 ZHX3
CRIM1 TEX10 TFDP1 GPR21 GOSR1 PTPRG HOXB3 TBCCD1 SLC4A10 ARHGEF28 ADGRA1 DIMT1 RAB28 PXDN VPS26A MZB1 SLC34A3 RPH3AL CCDC169 C8orf34 GPSM3 PDE4A CD40 LLGL2 ATP5MK
ZNF226 ZC3H14 RITA1 C6orf141 CHCHD6 LYAR ANXA7 SRP14 CBR4 CYP8B1 ST3GAL1 LMBRD2 RAB26 ARSA CNEP1R1 MRPL55 DARS1 DDX25 SDHB CD68 OR13C8 ATP6V1G2 SUGCT MDFIC PPP4R3B
LOC100130301 CPSF6 ILF2 GPN1 UBIAD1 SH3GL2 NUDT14 FBXL6 CLDN9 CYB5R1 CHRNA5 SLC25A36 PODNL1 GMIP APH1A KHDRBS3 IFT38 ZNF593 C1orf116 NTRK3 AMMECR1L ZNF236 TBC1D19 AP3B2 PSPH
CCDC39 MYO9B NDST3 SLC52A2 OLA1 NXPH3 NFKBIZ TLE3 MMADHC FANCG CERS3 APEX1 NKAP CDRT4 PTCRA ABCA8 CLDN23 SLC4A7 LYSMD4 FLAD1 YKT6 CBY3 KRI1 TVP23B CALN1
EHHADH NUCKS1 PRSS12 NXNL1 UNCX ZNF280B LPCAT3 SNX5 ZRANB3 ATP5PD ARF1 PPP1R15B API5 ZNF706 DHDH GORASP1 HNRNPUL2 ZNF260 PAWR DDAH2 EIF2AK3 ZBTB33 PTH2R POLE4 HEBP1
TBX20 IPO11 RIPOR2 LNX2 LHFPL1 SNX25 SNRNP27 NKAIN2 PFKFB4 PIK3AP1 RXFP1 RBM39 LRRC32 EFR3A IGSF21 WDR13 EXTL1 PCLAF ECD PDE1A CDH20 EDAR SH3RF1 KSR1 WRAP53
SLC24A3 YME1L1 USP1 CTNND2 RGS3 MAMSTR DCN KPNA3 ABCE1 DPY30 WDSUB1 SYNGR1 CREB3L4 LIPN FERD3L AKIRIN1 EIF3G MRPL40 SKIC8 RCVRN VIPAS39 ASGR1 MAP10 USP10 NFU1
LRRIQ1 XRCC6 KIF2A ADORA1 TARM1 RASAL1 HIC1 ESYT2 DYNLL1 CASP7 PIM2 TMEM74 SERPINI1 NUDCD3 CAMK1G NSMCE4A RNF2 NSG2 ACVR2A OXCT1 PTPDC1 NEIL3 B3GALT2 EFL1 RAI14
TMA7 TRAPPC3L ERN2 SNX12 URI1 CSRNP2 BCDIN3D NGF UBE2Q1 CTDP1 TIPE3 JPH4 ACBD7 DPAGT1 BRAF ARTN C12orf57 COA5 GNG10 SULF2 CTRB2 EPHA6 PTX3 BIRC7 COL7A1
TRARG1 FOSL2 IGFBP1 ACTG1 TFPT TLE4 AK4 GRK3 ROS1 GAPDHS TNRC6C MATR3 PHIP PSMB5 CLCN2 ATAD1 SLC2A10 EXOC7 RBM26 ATG12 SLIT3 TMEM150C SHTN1 ETV1 EPHA5
EBAG9 C5 CEP55 CD207 GPR176 DDHD2 RTF2 DSC3 NUB1 EXOSC6 RFC2 TBC1D7 GNAI1 CD47 ZDHHC6 SIGLEC10 LDAF1 ZP1 GPD2 ANKZF1 OSBPL6 FANCD2 ZNF560 IP6K1 OAZ3
DCBLD2 ZNF446 LIMA1 KLC3 CADM1

Low expression (481):
WDFY4, SLC6A19, FERMT3, CTNNAL1, MAVS, KYAT1, ZIC5, CDKN3, KLRG2, OXLD1, OTOP3, MRGPRG, GEMIN6, CASQ2, KRT36, FXYD4, CAVIN4, GLB1L, KRTDAP, CHRNE, FREY1, LIPF, ZSWIM5, PATE2, ANGPT4,
ACTR5, SETD7, OR3A3, PLAAT1, TMC7, HMGCLL1, OR1M1, PPIE, LIPH, SLCO1B3, EVA1A, PAPPA, SLC23A2, LRRC10B, PLD5, EPAS1, PHEX, ENDOG, KIRREL2, REG1B, NINJ2, CAPN5, ARRDC5, HAUS1, GIMAP1-GIMAP5,
UGT1A4, BOK, PCYT1A, MXRA8, SCGB3A1, SCN10A, OR52H1, ZNF205, MTUS2, CYTH4, PADI2, ANXA5, DHRS13, PDYN, FPR2, CCDC47, BEAN1, ZSCAN29, PBK, SLC25A25, GLI1, CEBPG, SLC23A3, ENPEP, PDP2,
VAT1, TJP3, GTPBP10, ITGAV, PPY, LRP2BP, RAD51D, TTPA, LOC101929327, ARL9, STRA13, DOCK11, C6orf118, ELOVL4, KLHL25, CEP164, PLBD2, CYB5D1, CD14, ANO6, FAM184A, TSSK1B, CLDN12, PLP2, PTGDR2,
ACADM, OR10A2, ZNF276, TAS2R16, FAM209B, PSMG2, STK36, C5orf46, VWA5B2, MEFV, PHACTR3, NCOA4, HERPUD1, MBD4, HGS, LAMP2, AKNA, ALDH1A2, SLC30A10, TREX2, RPE65, TCHP, ITGAX, ADAMDEC1, KIF17,
TTC36, LOC100129924, TRIM31, ITGB1, TAAR6, SLC38A10, LDLRAD3, SCRN2, IMPDH1, SLC8A3, SLC2A1, ZNF592, GLRA1, PARP12, DHDDS, CYP2C9, CFH, TMEM41B, EGR4, ERAS, SCG2, PLOD1, DRAXIN, TMC2, GRID2IP,
VMP1, ISL1, TM2D2, OR8I2, HACL1, PAQR7, STIL, GLRA4, SBK3, MRGPRX4, UBXN2A, TMCO1, TBX2, PPP2R2C, PRDX5, LYZ, LINGO4, HELQ, SPATA20, FAM3B, RTL8C, AICDA, TMEM145, OR13G1, FFAR4,
TMX3, SREBF1, TTK, LMOD2, NFE2L2, PACSIN2, BPNT2, FRS3, FAM163A, ASF1A, MSS51, C11orf52, ZP3, IL4I1, SACK1E, ACBD3, CSDC2, NFATC1, MBIP, PCOLCE2, TANGO6, SORBS3, TNFSF18, SPATC1L, OGFOD3,
DNMT3B, SPTSSA, KLK6, RANBP6, FHIP2A, GPHA2, AIF1, IMMP2L, LGI3, RTL3, LRRC20, RAD9A, ZFP69, CLEC14A, GMNN, ITM2A, ENPP4, ABCA4, MESD, FCGR2A, KCNJ10, MCPH1, AGTRAP, EDIL3, ANKFN1,
CITED1, ERICH6B, SAT1, SYNGR4, SLC35E2B, ITPKB, CCNDBP1, TIMP1, RBM27, DNAJC5B, CD248, PPP4R1, PCDHB2, ANXA1, PAPPA2, NRG2, KRT31, SPAG7, SCNM1, DOK7, CHD7, SUFU, MUSK, C20orf141, PAX2,
OASL, RSPO1, ABCC4, OR2AG1, SLC38A2, MPZL3, CTRL, CCDC185, ZBTB5, COL11A1, VSIG10, CFAP126, AP5B1, STEAP2, WDFY3, SCAMP1, NOG, CYP27A1, CHRNA9, MEI4, DDR1, CIB1, DNM3, TRIM47, F11,
RELB, RAB13, ACYP2, ATP1B3, PKNOX1, KMT5A, FASTKD3, RIT1, DSCC1, FKBP9, GOLPH3L, ITIH5, ARMCX6, RIMOC1, ODAD4, INPP5A, PDGFRB, COA8, SNX14, SCRN1, ZNF251, SPNS3, FHOD3, ABHD10, GPX1,
ARHGEF40, CFAP161, MS4A7, ANO10, ATAD5, TLR2, BCOR, GAREM2, LPAR6, OR1L6, LRRC71, MSANTD3, CFAP263, ZC3H11D, RTL8B, TIGD4, MRPS15, STARD8, SPP1, SDR9C7, SCRT2, TM9SF4, RGS9BP, TIMM8A, ADAMTS10,
ENPP2, COX19, HYAL4, NANOS3, FGF18, TESPA1, LRRC8A, SLC7A10, GBE1, TRIM21, PLCL1, SHOC1, KLHL31, CASR, DERL3, FOXJ1, RGS7, PIK3CA, MSI1, CHRNA3, ZSWIM9, SLC39A13, DNAH7, PHACTR4, TAS1R3,
RIN2, KRTCAP3, GK2, MYO10, PCGF2, SEC24C, SLC1A7, SPAST, KCNH2, ADGRF5, CLDN22, SLA2, ZDHHC22, HBP1, GIP, ARHGEF15, MAF1, ITGAL, BCL2L1, MUM1, SPOCK1, NT5C3A, STYXL2, PLIN3, MICB,
KIF13A, SMARCC2, GFRAL, SLC25A12, CPSF2, ZNF526, DOCK8, CYP11A1, JAK3, TSPAN17, TNIP3, RPS6KB2, MEIOB, STAG2, FGF23, NOVA1, CACNA1S, GALNT12, ARHGAP36, DCST1, CCR2, TREML2, WDR27, LONP2, PRND,
CASP16P, LTC4S, MARCHF8, SLC25A34, MRPL1, PDE12, OR10V1, UTS2, REG1A, TKTL1, CST8, CRYBA2, MICAL3, PGCKA1, SHOX2, GOLGB1, FGF8, PIP5KL1, LHFPL6, ZFHX3, RIC8B, FZD1, RUNDC3B, ARRDC2, RIIAD1,
BMX, TIRAP, VWF, HTR2B, CD3D, R3HDML, COXFA4L3, PSEN1, DVL2, HK2, PAQR6, KASH5, HPSE, STON2, IRGM, STRIP2, SIGLEC8, ATP6V0E2, PENK, TRPV2, RAB8A, PCSK6, EMC8, MYOM2, PPM1N,
GPR141, KCTD20, GNB3, LRTM2, TLL1, CDR2, TKT, VIM, TCF7L1, SYDE1, UBE2O, HHATL, SPSB1, SLC4A9, CER1, SEMA7A, DAZAP2, FCGBP, FBXW10, WBP1, MCMDC2, CADM3, TTC16, ZSCAN10, UBE2Z,
RCN3, RNF216, METRN, HSPG2, RBM48, NR1H2
